Transcription factor: ZNF501 (zinc finger protein 501)
Species: Homo sapiens
Database: ChEA3, GTEx co-expression library
Content: the 300 genes whose expression follows the factor's most closely across GTEx samples

Co-expressed genes (300):
ZNF354C, PHAX, BAZ1B, ALKBH8, ZNF322, ICE1, PRIMPOL, MED1, HCG11, ZSCAN20, ZZZ3, UTP23, ZBTB38, CASP8AP2, YY2, KLHL9, RIOK2, RAB3GAP1, PCDHGA11, KIRREL1, PPP1R8, ZNF221, VIRMA, GAS6-DT, RHBDD1,
ZNF623, ZSCAN21, CHAMP1, KCTD18, ZNF644, ZNF84, PCDH18, ZXDA, PCDHGA7, PCDHGB4, POLR1F, EEF1AKMT1, ZNF790, ESF1, THAP1, KLHL20, GUSBP5, PURA, ZNF197, MBTPS2, TRMT5, DNAJC13, ZFP37, ZEB1, MTX3,
SBF2, SOCS5, ZNF225, SP2-AS1, RIMOC1, YAE1, LRP12, ZFP82, ZSCAN23, ZCCHC4, UTP25, GOPC, ZNHIT6, PEX12, ZNF527, TRIM44, EPRS1, REV3L, CALU, ZNF283, EIF2AK4, PCDHGB3, DSEL, TRIM32, HOXC8,
METTL18, ZNF699, ZNF146, METTL16, FERRY3, GNPDA2, SMARCE1, DNAAF10, TCF12, ZNF568, RFXAP, UGDH-AS1, SMG8, PCDHGA4, TCEA1, LATS1, POGLUT2, CWC22, TYW3, VGLL3, BRIX1, ZNF45, TNPO1, ZNF268, ZNF112,
ANKRD28, LINC01960, QNG1, LAMC1, GPR176, PCDHGA6, PCGF6, ARL14EP, PRR16, ZNF287, TRAM2, CDC73, GPX8, SRR, ZNF879, GTF2H1, ZNF502, ZNF670-ZNF695, ZNF696, UTP14C, PTCD2, ZNF583, FAT4, TMX3, BBS10,
SRFBP1, ZNF665, ZNF71, ZNF518B, COA7, HTR7P1, ALG11, DNAJC24, ERCC8, ADAMTS6, ZFP69, CLMP, ZNF572, ZNF649, DOCK7, TRAM2-AS1, ZBTB6, SNAI2, METTL15, WASHC5, LAMA4, FKTN, EMC1, LINC00630, ZNF639,
HMGN4, POMK, ULBP1, LINC02104, TAF1A, SACS, ZNF70, CDC42EP3, SPIN2A, ZNF420, NUFIP1, UPF2, GTF2H3, ZBTB12, OBI1, ITGB1, ZSCAN12, CWC27, COL5A2, TRIAP1, DUSP12, AIMP1, ZNF573, RNF20, AIRIM,
RAD50, CHML, FBN1, TFCP2, POLK, ANAPC10, STAG1, IFIT5, ZNF624, DHX29, DTWD1, ZNF239, AIDA, ZNF134, SEC23A, LARS1, KIAA1143, ZNF582, PCDHGB7, PLRG1, TSTD3P, SGCB, ZNF843, ZNF17, CENPBD1P,
CDC5L, ZNF260, MTDH, ZNF570, MIR199A2, NKAPD1, ZNF621, C11orf58, CITED2, LINC03124, EHD2, MAP2K4P1, NSRP1, TSEN15, ZNF566, LINC00619, PCDHGB2, WDCP, DHFR2, RAD1, AGPS, AP4E1, KNOP1, SNX18, MSANTD4,
CFL1P1, ARMC1, LINC01117, TEAD1, DIRC1, GEMIN5, ZNF880, DNM3OS, COMMD2, CORO1C, ARRDC1, BMI1, ZNF383, DBR1, OLFML3, PBRM1, RBM27, AZI2, YTHDF3, FGF2, ZNF565, PLAC1, ARSJ, FRMD6, FAM133B,
DSCC1, ZNF32-AS2, TTF1, FAP, ZNF470, UBXN2A, RECQL, COPS2, LUADT1, ACVR1, DCBLD2, KATNAL1, SYDE1, WBP4, C6orf120, WDR89, DHX33, CRK, FKBP14, PARD3B, VASN, ZNF286B, DDX18, FCF1, LCMT2,
MAK16, ZNF425, EDA2R, ABCE1, TWSG1, KIAA1586, EIF2S1, PARVA, ZNF619, KRR1, SSB, TAF2, ZIK1, RSL24D1, ZNF845, EEA1, ZNF132, LINC01787, DFFA, ZNF614, ASCC3, SLC7A6OS, RNASEH1, USP34, JRKL
